Organism: Homo sapiens
Source: GeneSigDB
Tissue: Leukemia
Study organism: Human
Platform: affy_U133Plus2
Source paper: PMID 20203266, TableS1b1

Genes (327):
ABCE1, AC002310.1, AC004383.4, AC010332.1, AC023055.2, AC093799.1, AC097470.1, AC104389.28, AC112641.1, ACAD10, ACTA2, ADAMDEC1, ADGRL1, ADO, AEBP2, AF131215.6, AIFM2, AJUBA, AL132780.10, AL138831.1, AL353354.1, ALOXE3, ANLN, APOC2, APP,
ARAF, ARHGAP22, ARRB1, ASAP1, ATF5, ATP2C1, ATP5F1C, ATP5IF1, ATP6V1C1, AVEN, BBS9, BCCIP, BLOC1S4, BRD3OS, BZW1, C12orf76, C1QTNF3, CACNA1D, CAMP, CARD9, CAT, CCDC43, CCDC74A, CCL23, CD4,
CD96, CDC42BPA, CDH5, CDK9, CDKN3, CEL, CELA3A, CHRAC1, CIT, CKM, CLXN, CMTM8, COX11, COX20, CSNK1A1, CT45A6, CTCF, CTDSPL, CUL2, DAPL1, DCAF6, DCTPP1, DENR, DIP2B, DMAP1,
DNAAF4, DNAJB12, DTD1, DTNA, DUS4L, DUSP10, ECT2, EID2, EIF2B1, ELF1, ENPP2, ERI1, ETS2, EXT2, FABP7, FAM171B, FAM41C, FBRSL1, FBXO32, FBXO9, FEZ2, FOXC1, FOXK1, FXR2, GCSAML,
GDF11, GEMIN4, GGTA1P, GHRHR, GHRL, GLP1R, GLRA3, GMDS, GNPDA2, GNPNAT1, GPATCH2, GPR137, GRIN2B, GTF3C5, GTF3C6, GYPC, H1-0, H2AC19, H2AC6, H2AC7, H2AZ2, H2BC12, H2BC4, H2BC6, H2BC7,
HACL1, HCG18, HIVEP1, HNRNPA2B1, HNRNPDL, HOXA11, HOXA11-AS, HOXA3, HOXA6, HOXA7, HOXB2, HOXB3, HOXB4, HOXB6, HOXB7, HOXB8, HSBP1, HSH2D, HTATSF1, ICAM2, IFFO2, IGSF10, IL12RB1, IL5RA, INPP5B,
INSIG1, IQCK, IRF1, IRGM, ISOC1, ITFG2, KCNMA1, KCTD1, KIDINS220, KPNA3, KPNA4, KRT10, KRT35, KRTCAP2, LAMA5, LGALS3BP, LINC00317, LMTK1, LRPAP1, LRRC43, LTC4S, LTF, LY6G6C, MAK16, MAMDC2,
MAN1A1, MAPK8, MBOAT2, MFAP3L, MIR1-1HG, MIR1915HG, MIR503, MITF, MKI67, MOSPD1, MRPL57, MTERF4, MTFR1, MTRR, MXD3, MYCN, NEDD4L, NEK8, NFATC3, NHSL2, NIBAN3, NIP7, NOL3, NRF1, NRP1,
NUDT16L1, OLFM4, OTUD3, PCGF6, PDGFD, PEX2, PGA3, PHLDA1, PI4KB, PIP5K1B, PJA1, PKNOX1, PLA2G2E, PLPP3, PNLIPRP1, POF1B, POLE, POLR1F, PPFIBP1, PRICKLE1, PRKD3, PRMT2IP, PRPF31, PSG3, PTGS1,
PWP1, RAB1A, RAB4B, RABEP2, RASGRP3, RBKS, RCC2, RHEX, RIOX1, RP1-60N8.1, RP11-357H14.7, RP11-423H2.1, RP11-480I12.3, RP11-513O17.3, RP11-622K12.1, RP11-63A11.1, RP13-539F13.3, RPL7L1, RPP38, RPS15, RPS16, RPS27L, RPS6KA2, RUNDC1, SAFB2,
SAGE1, SBNO1, SCRN1, SDSL, SEMA4C, SERHL2, SH3GL2, SLAIN1, SLC22A14, SLC25A26, SLC25A29, SLC39A6, SLU7, SNHG20, SNTG2, SNURF, SPAG11B, SPARC, SPEN, SPHAR, SPON2, SPR, SPRTN, SRC, SRSF3,
SRSF9, SSU72, ST6GALNAC5, ST7-AS2, STK36, STOM, SUPT3H, SYNCRIP, SYS1, TAF1, TCTN1, TEX30, THAP4, TIE1, TIMCC, TMED1, TMEM65, TOM1L1, TOMM40L, TPSAB1, TRIM46, TRIM68, TRMT10C, TSLP, TUSC1,
TVP23B, UBE2D2, UBE2D4, UCHL3, UCK2, ULBP3, UPRT, USP54, UTP25, UXS1, VPS33B, VWF, WDR64, WDR82, YBEY, YDJC, ZMYND8, ZNF165, ZNF267, ZNF462, ZNF561, ZNF57, ZNF614, ZNF625, ZNF668,
ZSCAN25, ZSCAN9

Signature: Leukemia_Falini10_400genes_Top400NPM1
Table S1b. Top 400 NPM1 Gene list; 40 cases were NPM1 mutated  8 cases were NPM1 wildtype  respectively; the resulting signature of the top 400 differentially expressed probe sets clearly separated these 2 AML subgroups  indicating they are biologically distinct.
